ACSM1 (Homo sapiens): relations recorded in curated interaction databases

ACSM1 interacts with APBA3 (IntAct/BioGRID) [PMID 28514442, 33961781]; CMTM5 (IntAct/BioGRID) [PMID 32296183]; GBP5 (IntAct/BioGRID) [PMID 28514442, 33961781]; MAGEA2 (IntAct/BioGRID) [PMID 32296183]; MAGEA2B (IntAct/BioGRID) [PMID 32296183]; MTUS2 (IntAct/BioGRID) [PMID 32296183]; OSBPL3 (IntAct/BioGRID) [PMID 32296183]; PRC1 (IntAct/BioGRID) [PMID 28514442, 33961781]; SLC22A16 (IntAct/BioGRID) [PMID 28514442, 33961781].